Set: RASSF7
Species: Homo sapiens
Database: Enrichr library BioPlex 2017
Set type: proteins that physically interact with the named protein or belong to its complex
Resource: http://bioplex.hms.harvard.edu/

Genes (18):
CCDC6 CENPH CEP72 CEP97 FRMD6 GNPTAB LRRFIP2 NCK2 PARD3 PCM1 PICK1 PPP1CA PPP1CC PPP1R13B PSMC3 SNAP29 TARS3 TP53BP2
